microRNA set: CTNNA2
Species: Homo sapiens
Database: miEAA, NPInter mature

microRNAs (25):
hsa-miR-202-3p hsa-miR-571 hsa-miR-98-5p hsa-miR-921 hsa-miR-27a-3p hsa-miR-338-3p hsa-miR-569 hsa-miR-223-3p hsa-miR-522-3p hsa-miR-624-3p hsa-miR-30d-3p hsa-miR-3174 hsa-miR-4328 hsa-miR-655-3p hsa-miR-1257 hsa-miR-1244 hsa-miR-642a-5p hsa-miR-4297 hsa-miR-1226-3p hsa-miR-634 hsa-miR-656-3p hsa-miR-2052 hsa-miR-377-3p hsa-miR-483-3p hsa-miR-224-3p
